Transcription factor: ZFY (zinc finger protein Y-linked)
Species: Homo sapiens
Database: ChEA3 tissue library, other lower GI
Content: genes co-expressed with the factor in samples of this tissue

Co-expressed genes (300):
CLVS2, RSU1P3, BRINP3, CERS6, ZNF839P1, TTC6, CDH9, FUT4, SCN3A, RP11-146B14.1, RPS4Y1, NBPF1, RP11-18B3.2, NFATC3, KHDRBS2, CTC-527H23.1, TBC1D14, HMGN2P30, XKR7, UBE2L2, TAS2R12P, CHRNB2, REP15, HNRNPA1P17, KCTD16,
TMEM238L, CDR1, PHB1P12, HAPSTR1, FOXD3, BMS1P2, H3C1, RP1-152L7.5, C1QTNF3-AMACR, PHB1P8, RTL1, TTN, LRRC8B, PARGP1, MALL, ENPP7P2, BRI3BP, PARG, ENPP7P4, RP11-481L19.2, ACKR5, SCG3, NBPF7P, PDXDC1, GCOM1,
CD99P1, ZNF705EP, KRT18P63, CTXN2, SEC16B, MGAM2, CTD-2116N17.1, NT5C1B, RBBP4P2, RP11-481L19.3, AP005242.1, RP11-50E11.2, AC092835.2, RP11-1223D19.2, CTC-250P20.2, PGBD4P3, PPP1R2, COCH, MRPS6P2, ZNF831, HMGN2P20, NBPF4, HSFY2, API5P2, DEFB109B,
YTHDF3, SULT1A3, STRIP1, RP11-83J16.3, HNRNPA1P62, KRT89P, UBE2L4, RPSAP41, LRRC77P, FMO2, PKD1L3, RP11-453E17.3, ZBTB45P1, RNY4P13, HMGN2P28, BTG1P1, RP11-64D22.5, HNRNPA1P9, AC025263.3, BMS1P7, CALR4P, KCNN2, RP11-23J9.7, PDZK1, RP11-756A22.7,
TCP10L3, AP003419.11, CADM3, OR52H2P, LMO7, ANTXRL, RP11-100G15.12, SLC25A24P1, CTD-2547E10.6, TRGV4, CH17-478G19.2, CRHBP, SPTLC1P1, PRIM2, RP11-586K12.13, FAM187B2P, HCG22, IMPA1P1, ST3GAL1P1, RPL23AP11, ANTXRLP1, ENPP7P7, PDZK1P1, PPP1R2P1, CEACAM20,
RBMY2TP, DNMT3L, RP11-403I13.4, VENTXP6, MYH1, AKR1C8, NBPF6, HNRNPA1P7, AC096579.13, MOXD2P, CPLX3, RP5-1059H15.1, FAM25G, RP11-903H12.5, RP11-345F18.1, RP11-84A14.6, H3C13, TRBV27, AC130709.1, ATXN3L, GS1-600G8.4, AF011889.5, TRGV3, NBPF5P, ENPP7P3,
ZBTB32, AC007228.8, HMGN2P47, OR8B1P, RP11-343C2.9, HMGN2P35, RP11-495P10.10, RP11-15B24.3, XX-FW81066F1.2, BMS1P21, CYP4F23P, RP11-440I14.4, OR5BK1P, GPR79P, AP1B1P1, RP1-172N19.1, TRBV11-1, SERPINA15P, SMURF2P1, RP11-12A20.11, HSD3B1, FAM74A3, SLC25A24P2, RP11-303G3.6, KCNJ10,
RP11-550I24.3, PTMAP4, TRGV1, RP11-690I21.3, RBBP4P1, LILRP2, SLC6A21P, RPL23AP51, BP-2171C21.2, TMEM247, AC114737.3, RP11-69H7.2, SVIL2P, C3orf85, GLUD1P6, CCDC179, OR56B4, RBMY2EP, RP11-885B4.2, PFN1P3, RPL23AP18, RP11-403I13.9, PFN1P9, RP11-157L3.6, CTD-2134P3.2,
HNRNPA1P33, RP11-141C7.5, SIGLEC6, RP11-123K3.4, AL365273.1, RP11-23J9.6, RPL23AP1, RP11-77K12.5, PRSS51, HMGN2P27, ABCB1, PPP2R2D, RP5-875O13.7, PAGE5, AC010642.2, CCDC196, AC073464.7, ADRB3, DLGAP2, NIPA2P1, RP11-214K3.25, RP11-141C7.2, RP11-508N22.9, TRGV5, RP11-402G3.5,
SNX18P2, RP11-741G21.1, IFNWP19, SNX18P26, RP11-505K9.4, OR10Y1P, RP4-614O4.11, RP11-495P10.9, AC027682.1, H2BP2, DEFB109D, DCP1A, CTC-479C5.6, C5orf67, RP11-98J23.2, RP11-403F21.4, PFN1P4, RP11-128B16.5, BMS1P3, NLRP3P1, FLVCR2, RP11-478C6.2, RP5-937E21.8, HCG27, LY6L,
RP11-15B24.5, OR5BA1P, AC093724.2, AC243587.1, HMGN2P5, ZNF608, NME2P1, RP11-474N8.9, RP11-834C11.7, RP11-212P7.1, TLX1, UOX, RP11-454P7.3, GOLGA7B, AP002884.2, OR5BT1P, PRAC2, RP11-382B18.5, FKBP4P1, MT1CP, AC005779.2, NPM1P43, TRBV11-3, CTD-2012B7.1, CD101,
KDM4E, FADS2B, RP11-433C9.3, PIK3R6, ANO5, RP13-210D15.9, SIGLEC17P, MLEC, OR8T1P, FAM25A, RP11-576N17.3, AC090958.5, CSPG4P13, ACTN3, ACSM4, RP11-529I21.2, OOSP1, MYADML2, RP3-465N24.5, RP5-875O13.6, AC213203.1, RP11-58C22.1, RP11-1281K21.2, MYH2, ALPP
